nucleoside:sodium symporter activity
Candida tropicalis MYA-3404, Gene Ontology annotations

Enables the transfer of a solute or solutes from one side of a membrane to the other according to the reaction: nucleoside(out) + Na+(out) = nucleoside(in) + Na+(in).

Identifier: GO:0005415
Parent terms: is a nucleoside transmembrane transporter activity; is a solute:sodium symporter activity
Aspect: molecular function
Evidence codes: IEA electronic annotation

Genes annotated directly (1):
- CNT (Cntp): enables, IEA
